negative regulation of calcium ion-dependent exocytosis
Homo sapiens, Harmonizome dataset GO Biological Process Annotations

Any process that stops, prevents, or reduces the frequency, rate or extent of calcium ion-dependent exocytosis. (Gene Ontology, GO_0045955)

Link: http://amigo.geneontology.org/amigo/term/GO:0045955
Set type: biological process
Association: gene-biological process associations from curated gene annotations
Measurement: association by literature curation

Genes (8):
ADRA2A, NOTCH1, RAP1B, REST, SPINK13, STXBP3, SYT4, TRIM9
